# SCN4A

Organism: Homo sapiens
Source: miEAA, miRTarBase mature

microRNAs (6):
hsa-miR-1284, hsa-miR-4789-5p, hsa-miR-329-3p, hsa-miR-362-3p, hsa-miR-3941, hsa-miR-335-5p
